# adult gnathal ganglion

Organism: Drosophila melanogaster
Source: Alliance of Genome Resources curated wild-type expression

Ventral region of the adult brain, consisting of the fused ganglia of the three gnathal neuromeres; mandibular, maxillary and labial (Ito et al., 2014). It is found beneath the esophagus in the ventral part of the subesophageal zone (Ito et al., 2014).

Genes expressed here (124):
- Pdfr (Pigment-dispersing factor receptor): (adult stage, immunohistochemistry) PMID:16242402; (adult stage, in situ reporter) PMID:25455031; 1 more
- Tab2 (TAK1-associated binding protein 2): (adult stage, in situ reporter) PMID:19140035
- Ir76b (Ionotropic receptor 76b): (adult stage, in situ reporter) PMID:23766326; (adult stage, in situ reporter)
- VGAT (Vesicular GABA Transporter): (adult stage, immunohistochemistry) PMID:20435823
- Mef2 (Myocyte enhancer factor 2): (adult stage, in situ reporter) PMID:19140035
- SerT (Serotonin transporter): (adult stage, immunohistochemistry) PMID:21314480
- zfh1 (Zn finger homeodomain 1): (adult stage, in situ reporter)
- Mocs1 (Molybdenum cofactor synthesis 1): (adult stage, RNA in situ) PMID:30606245; (adult stage, in situ reporter) PMID:30606245
- TkR99D (Tachykinin-like receptor at 99D): (adult stage, immunohistochemistry) PMID:16193493
- Fas3 (Fasciclin 3): (adult stage, in situ reporter)
- Mip (Myoinhibiting peptide precursor): (adult stage, immunohistochemistry) PMID:21165976
- TyrR (Tyramine receptor): (adult stage, in situ reporter) PMID:27498566
- Ilp2 (Insulin-like peptide 2): (adult stage, in situ reporter) PMID:21195352
- Klp54D (Kinesin-like protein at 54D): (adult stage, in situ reporter)
- sNPF (short neuropeptide F precursor): (adult stage, RNA in situ) PMID:18803813; (adult stage, immunohistochemistry) PMID:18803813; 1 more
- CG6724 (uncharacterized protein): (adult stage, in situ reporter)
- fax (failed axon connections): (adult stage, in situ reporter)
- dsx (doublesex): (adult stage, in situ reporter) PMID:22658598
- vvl (ventral veins lacking): (adult stage, in situ reporter) PMID:22174086
- fz2 (frizzled 2): (adult stage, in situ reporter)
- trpl (transient receptor potential-like): (adult stage, in situ reporter) PMID:24013593
- beat-Vc (beaten path Vc): (adult stage, in situ reporter)
- Nlp (Nucleoplasmin): (adult stage, in situ reporter)
- Arc1 (Activity-regulated cytoskeleton associated protein 1): (adult stage, immunohistochemistry) PMID:17707655
- dlg1 (discs large 1): (adult stage, in situ reporter)
- nrv1 (nervana 1): (adult stage, in situ reporter)
- tank (tank): (adult stage, in situ reporter) PMID:23658154
- RhoGAP18B (Rho GTPase activating protein at 18B): (adult stage, in situ reporter) PMID:17018286
- Eaat2 (Excitatory amino acid transporter 2): (adult stage, in situ reporter) PMID:21484805
- Gs2 (Glutamine synthetase 2): (adult stage, in situ reporter)
- Nep2 (Neprilysin 2): (adult stage, in situ reporter)
- Tm1 (Tropomyosin 1): (adult stage, in situ reporter)
- Gr66a (Gustatory receptor 66a): (adult stage, in situ reporter) PMID:23766326; (adult stage, in situ reporter) PMID:17728758
- ey (eyeless): (adult stage, in situ reporter) PMID:19140035
- hth (homothorax): (adult stage, in situ reporter)
- Npl4 (Nuclear protein localization 4): (adult stage, in situ reporter)
- Tdc2 (Tyrosine decarboxylase 2): (adult stage, in situ reporter) PMID:19160504
- CG1640 (uncharacterized protein): (adult stage, in situ reporter)
- Tis11 (Tis11 zinc finger protein): (adult stage, in situ reporter)
- NaCP60E (Na channel protein 60E): (adult stage, immunohistochemistry) PMID:12488978
- CG1648 (uncharacterized protein): (adult stage, in situ reporter)
- Pss (Phosphatidylserine synthase): (adult stage, in situ reporter)
- tap (target of Poxn): (adult stage, in situ reporter) PMID:27385016
- alpha-Cat (alpha Catenin): (adult stage, in situ reporter)
- dally (division abnormally delayed): (adult stage, in situ reporter)
- chrb (charybde): (adult stage, in situ reporter)
- DopEcR (Dopamine/Ecdysteroid receptor): (adult stage, in situ reporter) PMID:24130506
- Gr5a (Gustatory receptor 5a): (adult stage, in situ reporter) PMID:23766326; (adult stage, in situ reporter) PMID:17728758
- prt (portabella): (adult stage, immunohistochemistry) PMID:22017990
- Hrb98DE (Heterogeneous nuclear ribonucleoprotein at 98DE): (adult stage, in situ reporter)
- Sec61alpha (Sec61 alpha subunit): (adult stage, in situ reporter)
- Lasp (lasp): (adult stage, in situ reporter)
- Burs (Bursicon): (adult stage, immunohistochemistry) PMID:19118171; (adult stage, in situ reporter) PMID:19118171
- TfAP-2 (Transcription factor AP-2): (adult stage, immunohistochemistry) PMID:24142897
- nompC (no mechanoreceptor potential C): (adult stage, in situ reporter)
- Gr32a (Gustatory receptor 32a): (adult stage, in situ reporter) PMID:18641642
- Nrx-IV (Neurexin IV): (adult stage, in situ reporter)
- 5-HT2A (5-hydroxytryptamine (serotonin) receptor 2A): (adult stage, in situ reporter) PMID:17443822
- jus (julius seizure): (adult stage, in situ reporter) PMID:28082408
- Mondo (mondo): (adult stage, in situ reporter)
- Lkr (Leucokinin receptor): (adult stage, in situ reporter) PMID:26928065
- CtsF (Cathepsin F): (adult stage, in situ reporter)
- gb (genderblind): (adult stage, immunohistochemistry) PMID:18066061
- SLC5A11 (Sodium/solute co-transporter-like 5A11): (adult stage, in situ reporter) PMID:23542692
- apt (apontic): (adult stage, immunohistochemistry) PMID:23447613; (adult stage, in situ reporter) PMID:23447613
- Lsd-2 (Lipid storage droplet-2): (adult stage, in situ reporter)
- CG42342 (uncharacterized protein): (adult stage, in situ reporter)
- Pde11 (Phosphodiesterase 11): (adult stage, in situ reporter)
- Paics (PAICS bifunctional enzyme): (adult stage, in situ reporter)
- drl (derailed): (adult stage, in situ reporter) PMID:22284910
- e (ebony): (adult stage, immunohistochemistry) PMID:19715698
- shot (short stop): (adult stage, in situ reporter)
- Sytbeta (Synaptotagmin beta): (adult stage, in situ reporter)
- Dop1R1 (Dopamine 1-like receptor 1): (adult stage, in situ reporter) PMID:27760793
- srl (spargel): (adult stage, in situ reporter)
- HisCl1 (Histamine-gated chloride channel subunit 1): (adult stage, immunohistochemistry) PMID:16822982
- IA-2 (IA-2 protein tyrosine phosphatase): (adult stage, in situ reporter)
- BNIP3 (BNIP3): (adult stage, in situ reporter)
- ppk29 (pickpocket 29): (adult stage, in situ reporter) PMID:22915128
- ppk23 (pickpocket 23): (adult stage, in situ reporter) PMID:22632976
- CG2003 (uncharacterized protein): (adult stage, in situ reporter)
- nrv2 (nervana 2): (adult stage, in situ reporter) PMID:10452950
- Tbh (Tyramine beta hydroxylase): (adult stage, immunohistochemistry) PMID:19160504
- Vha16-1 (Vacuolar H[+] ATPase 16kD subunit 1): (adult stage, immunohistochemistry) PMID:11206329
- mRpS9 (mitochondrial ribosomal protein S9): (adult stage, in situ reporter)
- CtsB (Cathepsin B): (adult stage, in situ reporter)
- Pxn (Peroxidasin): (adult stage, in situ reporter)
- Gr43a (Gustatory receptor 43a): (adult stage, in situ reporter) PMID:23178127
- ATPsynO (ATP synthase, oligomycin sensitivity conferring protein): (adult stage, in situ reporter)
- nab (nab): (adult stage, in situ reporter) PMID:22174086
- Gfrl (Glial cell line-derived neurotrophic family receptor-like): (adult stage, in situ reporter)
- CG42748 (uncharacterized protein): (adult stage, in situ reporter)
- Ilp7 (Insulin-like peptide 7): (adult stage, immunohistochemistry) PMID:21195352
- 2mit (2mit): (adult stage, RNA in situ) PMID:24098788
- Capr (Caprin): (adult stage, in situ reporter)
- nonA (no on or off transient A): (adult stage, in situ reporter)
- Ubx (Ultrabithorax): (adult stage, in situ reporter)
- Dh31 (Diuretic hormone 31): (adult stage, in situ reporter) PMID:25455031
- kis (kismet): (adult stage, in situ reporter)
- CRAT (Carnitine O-Acetyl-Transferase): (adult stage, in situ reporter)
- PICK1 (Protein interacting with C kinase 1): (adult stage, immunohistochemistry) PMID:19757495
- Cat (Catalase): (adult stage, in situ reporter)
- Ets96B (Ets96B): (adult stage, in situ reporter) PMID:27280443
- larp (La related protein): (adult stage, in situ reporter)
- Chchd2 (Coiled-coil-helix-coiled-coil-helix domain containing 2): (adult stage, in situ reporter)
- ChAT (Choline acetyltransferase): (adult stage, in situ reporter) PMID:18803813; (adult stage, in situ reporter) PMID:19140035; 1 more
- Fim (Fimbrin): (adult stage, in situ reporter)
- ppk (pickpocket): (adult stage, in situ reporter) PMID:19249272
- smash (smallish): (adult stage, in situ reporter)
- btd (buttonhead): (adult stage, in situ reporter)
- TkR86C (Tachykinin-like receptor at 86C): (adult stage, immunohistochemistry) PMID:19022310
- ss (spineless): (adult stage, in situ reporter)
- HisRS (Histidyl-tRNA synthetase): (adult stage, in situ reporter)
- slgA (sluggish A): (adult stage, in situ reporter) PMID:28331058; (adult stage, RNA in situ) PMID:28331058
- Poxn (Pox neuro): (adult stage, in situ reporter) PMID:24605774
- for (foraging): (adult stage, in situ reporter) PMID:23284741; (adult stage, immunohistochemistry) PMID:17701979
- path (pathetic): (adult stage, in situ reporter)
- Cam (Calmodulin): (adult stage, in situ reporter); (adult stage, RNA in situ) PMID:1280154
- Gr64e (Gustatory receptor 64e): (adult stage, in situ reporter) PMID:22057190
- VGlut (Vesicular glutamate transporter): (adult stage, in situ reporter) PMID:18302156; (adult stage, immunohistochemistry) PMID:18302156
- sca (scabrous): (adult stage, in situ reporter) PMID:21499254
- Pdcd4 (Programmed cell death 4): (adult stage, in situ reporter)
- CG9338 (uncharacterized protein): (adult stage, in situ reporter)
- dnc (dunce): (adult stage, in situ reporter) PMID:28076795

Further genes annotated to more specific terms (2):
Dfd, Scr

Identifier: FBbt:00014013
Synonyms: GNG
Parent terms: is a gnathal ganglion; part of adult central brain; part of adult subesophageal zone; part of adult subesophageal zone
Child terms with annotated genes: inferior pharyngeal sensory center (1); adult subesophageal lateral glial cell (1); cell body rind of adult gnathal ganglion (1); adult gnathal neuromere (2)
